# epicardium morphogenesis

Organism: Gallus gallus
Source: Gene Ontology annotations
Aspect: biological process
Evidence codes: IEA electronic annotation

The developmental process by which an epicardium is generated and organized.

Genes annotated directly (1):
- ALPK2 (alpha kinase 2): involved in, IEA

Identifier: GO:1905223
Synonyms: heart epicardium morphogenesis; visceral serous pericardium of heart morphogenesis; visceral serous pericardium proper morphogenesis
Parent terms: is a anatomical structure morphogenesis
